# tolerance induction in gut-associated lymphoid tissue

Organism: Homo sapiens
Source: Gene Ontology annotations
Aspect: biological process
Evidence codes: IEA electronic annotation; ISS sequence or structural similarity

Tolerance induction taking place in the gut-associated lymphoid tissue (GALT).

Genes annotated directly (4):
- PRDM16 (PR/SET domain 16): involved in, ISS
- RORC (RAR related orphan receptor C): involved in, ISS
- ZBTB16 (zinc finger and BTB domain containing 16): involved in, ISS
- ZBTB46 (zinc finger and BTB domain containing 46): involved in, ISS; IEA

Identifier: GO:0002394
Synonyms: tolerance induction in GALT
Parent terms: is a immune response in gut-associated lymphoid tissue; is a tolerance induction in mucosal-associated lymphoid tissue
